autosomal dominant nonsyndromic deafness 7
Xenopus tropicalis, Alliance of Genome Resources disease annotations

An autosomal dominant nonsyndromic deafness that is characterized by progressive high-tone hearing loss and has material basis in variation in the chromosome region 1q21-q23.

Identifier: DOID:0110591
Synonyms: autosomal dominant deafness 7; AUTOSOMAL DOMINANT NONSYNDROMIC HEARING LOSS 7; DFNA7; LMX1A-RELATED CONDITION; LMX1A-RELATED DISORDERS
Parent terms: is a autosomal dominant nonsyndromic deafness
Evidence codes: IEA electronic annotation

Associated genes (1):
- lmx1a (LIM homeobox transcription factor 1 alpha): implicated via orthology, IEA based on LMX1A (Hsa)
